# dense deposit disease

Organism: Homo sapiens
Source: GenCC gene-disease validity submissions

Genes (3):
- CFH (complement factor H): supportive (autosomal recessive, Orphanet) PMID:20301598 PMID:22388616
- CFHR1 (complement factor H related 1): supportive (autosomal recessive, Orphanet) PMID:23728178
- CFHR5 (complement factor H related 5): supportive (autosomal recessive, Orphanet) PMID:21566112

Identifier: MONDO:0019736
